Relations of Homo sapiens HIGD1B in MSigDB transcription factor motif sets, through Pathway Commons

HIGD1B has its expression controlled by NKX2-1; REPIN1.